Organism: Homo sapiens
Source: Enrichr library Rummagene signatures
Set type: gene sets mined from supplementary tables of open-access papers
Resource: https://rummagene.com/

Labelled down (152):
GGT2P, PRX, IL18RAP, SCNN1A, ARHGEF10, PDPN, CCNB1IP1, WWC1, WASF3, SHMT1, TMEM97, FZD5, MVD, PRSS16, TXNRD1, EPAS1, FASN, FOXA2, ADRB2, PDIA6, GPR4, POLR1D, GP9, SERPINF2, ABCA3,
MID1IP1, IRS2, CRK, ROR1, BCAT2, PLA2G1B, SERPINA3, RAB17, RNASE2, S100A8, TMEM100, RAB32, LAMA3, IL33R, AQP4, CLEC1B, EFNB2, CD163, SORT1, CDH13, FAH, DOCK9, ORM1, HYAL1, YARS1,
ALPL, SFTPB, MMP28, SPRING1, MCCC1, CPB2, HPN, CSF2, DHCR7, NFE2, CA4, PGC, NSDHL, FRAT2, HSD17B4, SMAD6, ADRA1B, GPM6B, LLGL2, MMP25, HSD17B6, CLIC3, FBLN5, ATP1A1, MAOA,
ORM2, HPCAL1, LAMP3, PLA2G3, ARG1, CAV2, PRDX6, ST7, SLC19A3, GGT3P, TNNC1, MGLL, PTPRB, CSF3R, EDNRB, ACADL, SLC34A2, GGTLC1, SLCO4A1, RSL1D1, MME, TFPI, DDIT3, ECHDC3, OTULINL,
PCK2, LILRA5, LRP2, FPR1, SQLE, TACC2, SLC3A2, PRKCE, ARID3A, DAPK2, ST3GAL5, SPOCK2, HSD11B1, SLC27A3, GPRC5A, KCNMB4, CDC25B, HMGCS1, RHOBTB2, MLPH, TIMP4, SLCO4C1, PAPSS2, RPS6KA2, FGL1,
CACNA2D2, PRKCZ, VIPR1, DCXR, TLR8, HMGCR, SLC1A1, MATN3, GGTLC2, GGTLC3, GATA2, RNASE3, NDST1, SCD, LSS, BRF2, LMO7, CRTAC1, GGT1, SEMA3F, BFAR, TEAD4, FZD8, MPST, PGD,
GIMAP6, AGER

Gene set: PMC7659024-Supplemental Table 2.xlsx-Sheet1-GSE48149 Dn
Study: PMC7659024, GSE48149
